# PMC10350819-EMBJ-42-e113168-s003.pdf-14-ENSG00000164048 ZNF589

Organism: Homo sapiens
Source: Enrichr library Rummagene transcription factors
Set type: gene sets mined from supplementary tables of open-access papers
Resource: https://rummagene.com/

Genes (21):
PABPC1L, SYS1, EIF4G2, PCID2, DPP7, MEIS1, BRD8, FIP1L1, ARMC7, NEDD4, VIRMA, LSMEM2, ETV5, CD81, TIMP1, RBM15B, COL26A1, DCPS, HSD17B8, DIDO1, MAT2A

Study: PMC10350819
